Organism: Homo sapiens
Source: Harmonizome dataset ESCAPE Omics Signatures of Genes and Proteins for Stem Cells
Set type: PubMedID
Association: gene-PubMedID associations by PubMedID of publication reporting gene signature
Measurement: association by data aggregation

Positive association (1500):
HGD, RBMS1, GLIPR2, BCL2L2, LRRC8E, FAM181B, CLBA1, BMI1, BMP8A, ACBD4, ITPKB, FADS6, FLNB, TRIM54, SBSN, ADRA2B, RECK, ID2, NEUROG2, KCNC4, TGFA, PCOLCE, OSTM1, ERG, SPATA2L,
BMAL2, EFCAB10, CTDSP1, NEURL1, SRC, NFKB2, DOK1, TBC1D9B, DAPK2, GAA, HS3ST3B1, MSX2, SCRN3, DKKL1, NIPAL1, APCDD1, KLK10, AIRN, FGF8, NEK5, COL17A1, VPREB1, ADORA1, MMP9, CPD,
SHCBP1L, LATS2, ZNF703, RNF222, PDE10A, KRT9, ZNRF1, WSCD2, FOXC2, FBXL2, HEYL, FOSL1, KITLG, CTDSP2, STAC3, GSN, CD2, SLC35D4, EFNA4, PDLIM4, LGALS9, GPAT3, APLN, ITGA8, SLC17A7,
MORC4, MOBP, GATA1, CD63, CMTM8, LHX1, CRYBB2, ARHGEF6, ARHGAP20, DGAT2, HSPA2, A2M, ZMYND10, FARP2, CPPED1, GRHL3, TNNT2, PVR, FLACC1, CASZ1, RAPSN, PKD2L1, C1QTNF6, RGS3, SPSB2,
GSTM3, MED12, ISX, TLE3, SULT2B1, ICAM4, PTGR1, TMEM243, CRB2, PIK3R3, FGD1, VIT, RTL5, PARM1, PCDH12, SH2D5, CHRNB1, LMAN1L, RAB26, OPN4, IHO1, ARHGAP21, LRP4, C3orf18, PRG4,
NOL4L, RSPH10B2, WNT3, MEST, KIAA1614, VHL, AP1M1, LRRN4CL, EPB41L4B, SOCS7, ADAMTS7, TMEM144, PDE1C, ECSCR, CD163, MPPED1, PCDH7, SNAI1, LOXL4, C11orf52, TIPE1, RELB, GLI1, CASKIN1, ENTPD2,
CDH11, BRD1, RBM46, NANOG, SH2D3C, AHNAK, NUDT18, ELFN1, N4BP2, ZBTB39, SYT13, PDHX, AEBP2, RHPN1, MAPRE3, GSTA1, WDR76, GNG7, FSCN1, TMEM37, NFIL3, TPM3, CROT, C2orf81, SLC5A1,
OPLAH, FAM53B, HS3ST1, SAMD5, EPS8L2, VWA5B1, DRC1, ABCC12, PIK3C2A, COPZ2, TRIM46, SYNPO2L, MAP3K5, C16orf46, CD109, FOXQ1, SPIN2A, TNNT1, PTPRE, CUEDC1, VLDLR, AOC2, CYP1B1, ENTREP1, XAF1,
USP29, ADRB1, PLEKHG4, SFXN4, CILP, MANSC1, ALOXE3, RPS27A, CREBL2, GNRH1, CH25H, MARK4, PNMA8B, ARHGEF1, WNK4, PHKG1, NKX3-1, LCP1, SLC38A7, SLC2A3, SOX10, STXBP1, KIAA0930, RHPN2, HLX,
ELF2, FHDC1, NUAK1, LTC4S, ENG, FNDC3B, HEBP2, IGLL1, FGF5, NPC1, NFATC1, MPPE1, KRT18, UCP3, CFAP299, B3GNT4, WNT7A, AGRP, SLC35G1, SH3TC1, SYDE1, EBF2, GRAMD4, NAGS, ASCL2,
GMNN, TGFBR2, DMGDH, AKT1, SOWAHB, OGT, LOC102723903, TMEM198, DNER, ADAM15, TMEM106A, ENKUR, C17orf58, CITED4, GJB4, INPP4A, ATRX, CFC1, IQSEC1, RPS6KA6, CLIC3, ZEB1, BAIAP3, LRP3, SLC50A1,
RGS5, KCTD19, MPPED2, MOK, VNN1, B3GAT2, ADAM19, NPR3, LAMA3, SNX10, SLC30A2, NXPE4, ITIH5, ADGRG6, SLC39A4, LCLAT1, TNNT3, PLXNA2, LCP2, LHX9, CPXM2, EYA2, GPRC5C, MAST2, TNNI2,
AGPAT3, CASP9, ALDH1A3, FGFR2, PTH1R, SBK3, PALM, SLC7A9, VCAN, DUSP16, LYPD3, SLC15A2, TMEM64, DRAM1, C9orf152, LRCH3, CALCOCO2, FCGR2A, RHOF, GUCY1A1, CTXN1, BHMT2, PIM1, ULK1, GMIP,
INSYN1, GALK1, REEP1, LAMA2, NXPE3, PYGO1, GPX4, TJP3, PTGDR, GCHFR, PRDM6, SCARB1, TPST2, CD7, OPN3, ESRRA, SCUBE2, GGT6, IRX3, FAM209B, NCMAP, SLC30A3, NRARP, RND1, WNK2,
NEU3, SHISA4, MIDEAS, CD96, AFF1, PLBD1, CXCL10, RPS6KL1, ATP2A1, HMX1, SPO11, GUCD1, RGS14, ZHX3, KLHL6, KRT79, BMP2K, MYL2, SPTY2D1, TAFA3, RIMS1, NR1H3, PROSER2, ZNF202, RALGDS,
SLC25A23, SYTL3, TSHZ1, TP53INP2, NME2, TNIP1, GNAO1, TBC1D8, METTL24, UBE2L6, TMEM25, EMX1, FOXA2, MATN3, CNBD2, MESP1, C16orf86, ATF3, CPA2, FANCD2OS, MAGEA9, EFEMP2, PRDM8, PRKAA2, ADH7,
LTB4R2, PLET1, KALRN, MDGA1, PEG10, RAB34, GAS6, BATF, KRT15, DYNLT3, MRTFA, NPPB, PCDH8, NPTXR, ZNF710, TEX26, PRAG1, UNC93B1, SLC25A18, WDR45, MFGE8, ZNRF4, KRT28, SLC39A3, CACNA1C,
HTR5BP, GABARAPL1, SLC36A1, COLEC11, CIB2, DNAJB2, PPP1R42, LIAT1, PPL, FGF3, ARL5C, DDX54, CPLX3, ENTPD3, SLC25A2, TMPRSS2, LRRC41, RBM47, FBXO27, PARD6B, IGFBP1, SASH3, TNF, GCH1, RTL1,
DLG5, PPP1R1B, CIDEA, MYOZ3, SAMD14, SGCE, PLA2G4E, SYDE2, BATF3, ELAPOR1, HBE1, PODXL, ADAMTS8, NEXMIF, IGF2-AS, LGALS1, MAPK8IP2, ITGA2B, TAGLN2, ECHDC2, SMAD3, IL4I1, CREB3L1, LLGL2, LHFPL2,
ARHGAP42, GRIN3B, TFPI, GAST, KL, NDRG1, COL27A1, LGALS12, ARRDC5, ATP8A1, EIF4E3, FAM110C, DNASE1, PLEKHM2, ARHGAP22, MESD, TSPAN12, PPARG, SCUBE3, TM4SF5, TUSC3, ALOX15B, BBOF1, PKD1L3, SCMH1,
CCNE2, ELK3, DUSP8, ZBTB7B, SLC49A3, VPS37C, PFKFB2, SLC36A2, C6orf15, AP3S1, MAN2A2, GALR3, TPH1, SGO2, EDNRA, WNT5B, PAPSS2, CBFA2T3, BBX, TGFB1, AFAP1L2, DHH, TLE6, SLC25A21, EHD1,
MAP3K6, GPR20, APOBR, REG1A, PYGL, FGD6, MYO5B, C1QTNF9, AKNA, DNAJC18, PLD2, CRYGA, GDF5, DRP2, LENG9, GLOD5, TSPAN1, CAST, PGA5, LRRFIP1, TRIP10, S100A1, UBE2QL1, GSTM1, LAX1,
DSPP, ZIM2, GGTA1P, MIPOL1, ENTPD7, CDAN1, KLHL42, SIK1, TMEM82, RASSF8, S100A3, RAI1, JAML, ENPP4, DNAH2, ZFPM1, SLC5A3, RUNX2, WFDC2, ABCA5, NHLRC3, LGI2, BNC1, CASKIN2, ELF3,
OR4F6, KCND1, PPP2R2C, SLC44A1, KLHL13, JCAD, WFS1, LRRC15, ADCY5, CAND2, CLIC4, FOXG1, RPIA, PPP1R3B, CHPT1, STX11, DSC2, RILPL2, SIX2, SSPOP, FGFR4, ALDH1A2, CD52, CSF1, ESX1,
HHIPL1, ATG16L2, RRBP1, SLCO2A1, SLC45A3, SLC45A2, PODN, AKAP5, STARD8, RIIAD1, DTNBP1, SLC5A5, HTRA1, ZNF780A, TPPP, HSDL1, AFAP1L1, VAX2, CADM4, KCTD1, RASD1, CHRNA4, LYPD1, TUBB6, CYBA,
FRS2, DIXDC1, CTSZ, HBQ1, POLN, HIC2, SNX21, PRSS38, B3GNT8, RHOD, ZNF383, NRK, ATG4C, FBXO24, VPS37B, LTA, ADGRF5, CIMIP4, KLF14, GSC, LPGAT1, DYSF, PRICKLE3, HMMR, PDZK1IP1,
CACNA1A, CABLES1, SH3BP5, LYN, PHLPP1, ACAP1, KIF17, IQCF1, SLC35G2, EAF2, PVALB, TGFBR3, CHAD, MAGT1, GJA4, CCHCR1, BCL6, KCNQ1OT1, ABHD14B, GGT7, PDZD7, RASGEF1A, COXFA4L3, HIP1R, NOTCH1,
ACOT2, RSPH9, IKZF4, ATOH8, RASA3, AP2M1, ST6GALNAC4, TNRC18, DMRT2, TSC22D1, SELENOM, RAB32, PLB1, MYOZ1, ERRFI1, SMAD6, BARX1, KCNC2, PRND, TNC, TREML4, SIGLEC5, NKX1-1, GLTP, NCBP3,
IL34, TLE2, LURAP1, CRIM1, MRPL23, CHSY3, BMP2, GCM2, ARL4D, NTN3, PRKAG1, TBX2, CPT1B, KRT8, TAB3, KIAA1549, DLX3, GREB1, DCXR, TMEM51, WNK3, AFAP1, BLVRA, ITGB2, TEX15,
PCBD1, DOCK8, BEX1, GRAMD1A, SLC17A2, FOXO4, XPNPEP2, EOMES, ATXN10, KIAA0513, TFR2, A4GALT, NKX6-3, SLC16A5, ADAMTS4, NLRX1, MEIG1, CCL17, SEMA3F, KRTCAP2, AS3MT, PDGFRB, SLC22A4, AQP2, TMEM62,
MPZL2, TSPAN18, NLRC3, GALNT6, IGFBP5, SLC12A9, UAP1L1, PER2, ADAP2, C16orf90, HS3ST6, AMOT, TTC7A, TEAD4, GSTM2, SERP2, SAT2, WFIKKN1, ASAH2, RNF135, TCEAL9, GJB3, HGSNAT, CCDC148, CHI3L1,
SPAG9, PTPRB, URGCP, FLNC, WNT7B, VEGFA, TLCD5, ABCG4, NFKBIZ, TBX21, COL20A1, RBM43, APRT, TNNI3, ANKRD9, BMP4, ARL8A, CITED1, FASLG, WNT10A, TBX3, EFNB3, ADSS1, B4GALT1, ADM,
PRR9, CDK14, OR51I2, NOD2, ASB16, NEFL, KCTD18, STPG1, CD24, LIF, DAAM2, RUNX1, PLPP5, MORN5, SERPINB8, AOX1, KRT19, NTN1, LXN, CLN6, SLC44A4, CCN4, ELF5, KIAA0040, EXTL1,
TRPM6, RELT, NRP2, NDUFA3, SPACA4, ZBTB4, C3orf52, SLC39A12, PCSK1N, CTSH, RILP, TNFRSF13C, RNF128, MYO7A, SH3BP1, KLF6, PLVAP, AHRR, FRZB, ZC3HAV1L, KLK3, TMEM40, CPNE2, DGLUCY, PAPPA,
TRIML2, MAFF, PTGER2, SLC37A4, DZIP1L, CAPN6, FAM181A, RAB18, NEK6, PBXIP1, GRID1, DUSP10, CXCL11, CRISP1, SGCG, BAIAP2L1, GSTA2, COL9A1, JPH2, FOXL2, TMOD4, FAM89A, RGN, FHL2, KLK7,
VANGL1, MYH9, CMTM3, SLAMF9, INAFM1, FAM171A1, GATA6, CHDH, EFHD2, AQP7, DIP2A, ARMC2, CYP1A2, PFKFB4, TTC9B, EPHB3, PRKD1, LIX1L, IL10RB, ISM1, AGGF1, CFAP157, FOXF2, SLC24A1, AMHR2,
CHST12, CLIC5, SGSH, ATP6V1C2, IL2RB, PXYLP1, TBC1D24, OSBPL7, ATN1, RLN1, UNC13D, ETS1, PSAP, ABCA7, GMFG, ASPG, FGD5, FBXL8, CNNM4, LRCOL1, CFAP90, TINAGL1, ZNF276, RFLNA, ARHGAP27,
SMOC1, SAA2, PLEKHM1, CYGB, BTBD8, CD9, MELTF, CYB561A3, ZNF641, RELL1, LETMD1, FREY1, PARP3, S100A6, CARD10, MPC1, ADGRG1, NLRP4, LAG3, UBE2H, CD40, GPR162, OTOR, P2RY12, ADPGK,
NEAT1, TSC22D3, TTLL3, PRRT1, PPARA, TCEAL7, P2RX4, CLMN, GATA4, SOX21, EVA1C, S100A13, SEMA4F, EFNA3, SOX9, CPLANE1, SLC25A51, CRYGD, RAC3, HS6ST1, PHC2, HOXC13, OR4D6, RCAN1, SLC11A1,
CPEB4, ATF5, BAIAP2L2, CEBPB, NPR2, HOPX, CFAP126, APH1B, TFCP2L1, PITPNM1, ITGA11, GLIS1, RAB11FIP1, PDZK1, TMEM50B, AFMID, HELZ, PINK1, KIF26B, SACS, LONRF1, ARID5A, PLA2G12A, USP53, ARHGEF5,
PGAP6, LDLRAP1, IRX4, ERBB3, HSD17B7, CMTM7, CLEC2L, CTNNAL1, GALNT16, LOC728392, BEX3, BTN1A1, SLC26A11, WNT9B, ART4, KLHL29, LMCD1, CREM, COXFA4L2, IDO2, FGF10, SCD, FABP4, CALHM2, SPIRE1,
SCEL, PTAFR, SCD5, NFE2L3, NLGN2, PRPS1, AQP3, SOBP, SNX7, IHH, NAT14, AOC3, HAPLN3, PGF, AXIN2, COL5A1, LAMC1, PLIN2, SOCS1, M1AP, SPIC, RGS16, ADORA2A, SLC37A2, CDA,
GRAMD2A, ROPN1L, HSPB8, UBQLN2, IRAK2, CBX8, KCTD7, SHE, DDAH1, PRRT4, GRIK3, BLK, SLC27A3, NUP62CL, PIBF1, RHOB, AK1, GPX3, ADRA2A, PDXP, RNF144B, ALCAM, TUBA8, GRIP2, CCN1,
USP24, RNPEP, CRLF2, HIP1, WWC2, QKI, GZMH, ZBTB46, PLA2G12B, EFNA1, C1orf116, RAB20, SELENOV, GRHL1, TULP2, RBP7, MID2, C1RL, ELOVL7, CHST2, WDFY4, TMT1B, DPYSL4, HTR1D, MOB3C,
CCDC33, ST6GALNAC2, COTL1, SAMD8, LTK, ZNHIT6, HOXC6, GJB5, CSF3R, PROCR, LRR1, CD99L2, RNF213, CERS2, FABP3, MYO1H, OVGP1, CRYGB, DPF3, PSORS1C2, FRK, BICC1, SCN1B, PSEN2, MIOX,
VIM, HAAO, HSH2D, MPST, CAPN15, ZBTB44, NINJ2, NME5, RGMB, DGKA, PTGS2, SYS1, CDC42EP2, GPR146, VEZF1, GSS, DIRAS2, HMGB3, LRP5, RASA4, PCARE, PGAM2, ROCK2, ARHGAP9, NEMP1,
SPECC1, PTGR3, FHL1, CYP26A1, GRK3, WNT11, ACSS2, PIK3CD, SLC3A1, ABTB2, AHNAK2, PLEKHG3, FOXJ3, TAC1, PWWP3B, ARSA, BEND7, SPHK1, ZNF25, CHST14, DNAAF19, SLC25A4, KCNJ4, ARID3A, CEMIP2,
PHF19, SLC9A6, HKDC1, GATA3, PDGFA, LMO1, CXCL14, RASGEF1B, BMPER, RTN4RL1, PIERCE1, HIPK3, NKAIN4, CST3, ANAPC2, DGCR8, OSMR, RAPGEFL1, DCAF10, TP53RK, OAS1, RNF223, ABHD2, PIANP, TRAF1,
CREB3L2, BMP7, GDF10, MYOCD, SPINK2, LHFPL1, FAM161A, JAK3, KCNK6, CDKN2A, UPP1, PAK1IP1, SACK1E, SARS1, FAM163A, FSTL3, GJB2, ATP9A, MANSC4, C1QL3, SFRP5, RAB27A, ZYG11A, KCTD10, PAWR,
WFIKKN2, RNF182, CD83, ADAMTS3, CUX2, PLA2G7, UNKL, NAGA, CYP27A1, SELENBP1, CCR7, SLC15A3, SHBG, RHOU, RIPOR1, GDPD3, ACP7, COL5A3, ZC3HAV1, EPHB2, PARP4, SHANK1, TTC28, EXOC3L2, MTARC1,
PDPN, MEX3B, BRIP1, PRSS35, GADD45B, PRSS41, ITGA7, COL11A2, STIM2, JPH3, FNDC5, CX3CL1, HESX1, AHSG, RNF133, STARD10, FAM81A, NEXN, ETS2, FST, SLC25A43, S100A10, NEURL2, LCK, ANO5,
NUP62, CRYGC, TBKBP1, SH2B2, TCEAL5, BRWD1, PIP5KL1, SCLY, CHST11, TICAM1, SCARB2, SLC2A6, CHST8, PLAUR, MVP, DMKN, RDH10, FLVCR2, SFMBT2, PROB1, ALDH1L1, PNMA8A, RXRA, GALNT10, TESC,
KCTD15, LGMN, FAM151B, HEBP1, SATB2, SLC7A6, ARAP1, TBX18, CELA1, NFKBIL1, ZBTB10, CDC42EP1, FOS, MYO1A, DLL4, BANF2, PITX1, ARSI, LCT, C2CD4C, TLCD2, ST8SIA5, C22orf23, HK1, CDX2,
PPP1R16B, MASP1, CASR, JAKMIP1, SREBF2, SORBS1, SMPD3, SRR, HAND1, FLRT1, RASAL1, FRMD6, USP3, OR13G1, C2CD2L, SORL1, SEC14L1, SMPDL3A, SUOX, SMOC2, PRKCQ, LY6G6E, GFI1B, CRAT, LITAF,
TMEM117, ADD2, GLIS3, ZNF318, KCNJ10, SLC16A9, TACR2, AMIGO3, TRPV4, ANKRD2, GLRX, TMBIM1, TMEM185A, TFAP2C, P3H2, C1QTNF12, BTBD19, SLC41A2, SLC19A3, SDC3, CFH, UBASH3B, HDHD3, UHRF2, GPR37L1,
CFAP418, SLC4A8, EPHB4, CXCL5, PIK3CB, NINL, CDKL1, HSPB2, SAA3P, SIRT4, BMP1, DMRTA2, MGAT4B, RIN3, ST8SIA1, CLCN5, KAZALD1, MST1R, NUDT17, RFLNB, IL17RB, LIX1, BAHD1, BTG3, ST8SIA2,
GOLGA8A, HOXD8, NGEF, CPEB2, RNF19B, DRD5, CIITA, TDRD5, VSTM2B, MGARP, WNT6, BCL9L, FOSL2, GZMM, THEM5, PMVK, KCNN1, ANK1, MFSD2A, KRT16, GSTM5, SMURF1, ANKRD33B, LAMA5, RREB1,
AMER3, CD55, VCP, SCN4B, ASS1, DLEU2, NEDD9, FHIP1A, FAM161B, TEAD1, GNB4, MYCL, IQCF3, ENDOU, FHOD1, ISL2, POM121, CACNG4, PLEKHH3, LPAR3, BACE2, MYD88, SNX33, VDR, MMP15,
CFAP119, CNST, OTOP2, IER3, GATA2, SLC25A41, CCDC73, MSRB3, PSCA, MAP3K14, CALY, BMP8B, TATDN2, KCNJ12, MBNL3, DENND2B, STK4, USP43, NPPA, RAB11FIP5, CEBPA, NARF, GIP, LHX4, KRT17,
ACKR3, SYNC, HS6ST2, COL23A1, ACP3, PRKAR1B, GCA, SLC22A15, DPYSL3, RBP1, RAPGEF4, ASGR2, FRMPD1, GNG2, MFSD2B, KAZN, CD82, TMEM53, LARGE2, LTB4R, HDAC6, NAAA, ANKS6, CCDC184, VPS37D

Negative association (607):
AADAC, AADAT, AARD, AASS, ABCA1, ABCB1, ABCC4, ABCG1, ABCG2, ABI3, ABRACL, ACKR4, ACOT6, ACP6, ACTA1, ACTA2, ACTG2, ACTL7B, ACTN3, ADAM20, ADAM23, ADAMTS15, ADAMTS17, ADAMTS19, ADGRB3,
ADGRD1, ADGRE5, ADGRG4, ADGRL2, ADGRL3, ADH4, ADIPOQ, AFF3, AGA, AGXT, AIM2, AK7, AKAP11, AKAP14, AKAP19, AKAP9, AKR1B1, ALOX12P2, ALOX15, ALOX5, ALOX5AP, AMELX, AMIGO2, ANGPT2, ANKMY2,
ANKRD22, ANKRD35, ANKRD44, ANKRD6, ANKS1B, ANO2, ANTXR1, ANXA1, ANXA10, ANXA3, AOAH, AOPEP, AP1M2, APBA1, APLP1, APOB, APOBEC2, APOD, ARC, ARFGEF3, ARG2, ARHGAP8, ARHGEF19, ARHGEF28, ARHGEF3,
ARHGEF9, ARL4A, ARMC3, ARMCX1, ARMCX2, ARMCX3, ARMCX6, ARNT2, ARSB, ASB4, ASPHD1, ASXL3, ASZ1, ATCAY, ATF7IP2, ATOH1, ATP10A, ATP11B, ATP13A4, ATP1A3, ATP1A4, ATP1B2, ATP2B2, B3GALNT1, B3GALT1,
BAALC, BASP1, BCAM, BCAN, BCAR3, BCHE, BCL11A, BCL11B, BCL6B, BCOR, BDNF, BFSP1, BICD1, BICDL2, BMERB1, BMPR1B, BNC2, BNIPL, BPHL, BRSK1, BRSK2, BST1, BTLA, C11orf71, C17orf67,
C1orf146, C1orf210, C1orf54, C1QL2, C22orf15, C2orf72, C6orf141, C8A, C8orf34, C8orf58, C9orf50, CA13, CA3, CABP4, CABS1, CACNA1G, CACNA2D1, CACNA2D2, CACNB2, CACNG6, CADPS, CADPS2, CALCR, CAMK1D, CAP2,
CAPN3, CAPS2, CAPSL, CARD11, CARNMT1, CASP12, CASP4, CASP7, CASQ1, CASTOR2, CAV1, CAV2, CBLN2, CBLN4, CBR1, CBR3, CCDC112, CCDC136, CCDC149, CCDC166, CCDC177, CCDC85A, CCND1, CCND2, CD200R1L,
CD207, CD80, CDC42EP5, CDCA7L, CDH10, CDH19, CDH9, CDKL3, CDKL4, CDKN1C, CDO1, CDRT4, CDX1, CEACAM1, CEACAM20, CEACAM5, CEBPD, CELSR3, CEP55, CES1, CFAP161, CFAP43, CFAP77, CFI, CFTR,
CGN, CHAC1, CHD5, CHD9, CHGB, CHN2, CHP2, CHRD, CHRM1, CHRNA9, CHST10, CHST5, CILP2, CITED2, CLCA3P, CLCNKB, CLDN1, CLDN5, CLDN7, CLEC2D, CLIP4, CLMB, CLNK, CLPS, CMAS,
CMKLR1, CMKLR2, CNGA3, CNKSR3, CNN1, CNTFR, CNTNAP2, COBL, COL13A1, COL14A1, COL2A1, COL7A1, COL9A2, COLEC12, COPS3, COX7B2, COX8C, CPB2, CPE, CPED1, CPNE5, CPS1, CPVL, CRABP2, CRB3,
CRCT1, CRHBP, CRIP3, CRISPLD1, CRLF1, CRMP1, CRYBA1, CSRP2, CTHRC1, CTRC, CTSE, CTSS, CTSW, CTXN3, CUBN, CXCL12, CYP11A1, CYP27B1, CYP2B6, CYP2R1, CYP2S1, CYP3A7, CYP4F12, CYP4F8, CYP4X1,
CYP7B1, CYSLTR1, CYSLTR2, CYSRT1, CYTIP, CYYR1, DAB1, DACH2, DAPK1, DAPP1, DAZL, DBN1, DCBLD1, DCC, DCN, DCSTAMP, DDC, DDIT4L, DEFA1, DEFA3, DEFA4, DEFA6, DENND2D, DEPDC7, DERL3,
DGKE, DHRS3, DHRS7, DISP2, DLEU7, DLGAP1, DLGAP3, DLL1, DLX2, DLX6, DMD, DMRT1, DMRTA1, DMRTC2, DNAH11, DNAH6, DNAH7, DNAH8, DNAJC6, DOCK10, DOCK11, DOCK2, DOCK5, DPP4, DPPA2,
DPPA3, DPYS, DSTN, DTNA, DTX3L, DTX4, DUSP26, DUSP6, DYNC1I1, E2F2, EBF1, EBF4, ECEL1, ECRG4, EDN1, EDN2, EFHC2, EFHD1, EFNA5, EGFL6, EGR1, EIF1AX, ELL2, ELMO1, ELOVL4,
EMILIN3, ENAH, ENC1, ENOX2, ENPP3, EPAS1, EPHA1, EPHA2, EPHA7, EPHX2, EPM2A, EPOP, EPPK1, EPX, ERCC4, ETL4, ETV1, ETV4, EVC, EVC2, EVPL, EXT1, EYA1, F2R, FABP7,
FAIM2, FAM169A, FAM184B, FAM3D, FANCF, FANCL, FANK1, FBP1, FBXL7, FBXO16, FBXO32, FCGBP, FCRLB, FETUB, FGD2, FGD4, FGF1, FGF14, FGF17, FGF18, FGF21, FGF4, FGG, FGL2, FHAD1,
FHIT, FIGLA, FJX1, FLG2, FLRT2, FLT3, FLT4, FMN1, FMN2, FN1, FNDC1, FOXA1, FOXD3, FOXD4, FOXP1, FRAS1, FRMD4B, FRMD7, FRY, FSTL1, FSTL5, FTCD, FTHL17, FUT9, FXYD4,
FXYD7, FZD10, FZD8, GABRA1, GABRA3, GABRA4, GABRB3, GABRR1, GAL3ST1, GALNT3, GALR2, GAP43, GAS2, GBE1, GBP1, GBP2, GBP3, GBX1, GBX2, GCNT3, GDF1, GDF3, GDPD2, GFOD1, GFPT2,
GFRA1, GFRA3, GIPC2, GJB1, GLI2, GLI3, GLRA2, GLRB, GLUL, GNA14, GNG13, GNGT2, GPA33, GPC6, GPM6A, GPM6B, GPR160, GPR161, GPR83, GPRASP1, GPRASP2, GPRIN1, GPX2, GRAMD1C, GRB10,
GRB7, GRIA3, GRM6, GRP, GRTP1, GSTA3, GULP1, H2BW2, HAL, HAPLN1, HAS1, HAS2, HCK, HDGFL3, HECW1, HELLS, HENMT1, HES2, HES6, HHIP, HIPK4, HLA-DMB, HLA-DRB5, HLF, HMGCLL1,
HMGN3, HOOK1, HORMAD1, HOXA10, HOXA5, HOXA7, HOXB1, HOXB2, HOXB7, HOXB8, HOXC12, HOXD1, HOXD13, HPCA, HRC, HRH3, HRNR, HS3ST4, HSBP1L1, HSD11B2, HSD17B2, HSF2BP, HSPB3, HTR1B, HUS1B,
HYCC2, HYDIN, ICA1L, ID1, ID3, ID4, IFIT2, IFITM3, IFNL3, IGF2BP1, IGSF1, IGSF9, IKZF2, IL10, IL13RA1, IL15, IL15RA, IL17D, IL17F, IL18, IL1R2, IL25, IL33, IL36R, ILDR2,
INHBB, INPP1, INPP4B, INSM1, IRAK3, IRF1, IRF2BPL, IRS4, IRX6, ISG15, ITGA3, ITGB7, ITGB8, ITM2A, ITPR3, JADE2, JAKMIP2, JAM2, JPH1, JPH4, JRKL, KAT14, KCNAB2, KCNE5, KCNH1,
KCNH5, KCNH8, KCNIP2, KCNJ3, KCNJ9, KCNK1, KCNK12, KCNK4, KCNK5, KCNQ2, KCNS2, KCNT2, KCTD8, KDR, KHDC3L, KHSRP, KIAA0408, KIAA1755, KIF1A, MAB21L4, MAJIN, MEIOC, PGCKA1, PLAAT1, RIGI,
SNHG14, SPMIP7, STYXL2, TCIM, TENT5D, TERB2, TSPOAP1

Set: mRNA_EOMES_19796622
Study: PMID:19796622
